Set: small prostate gland
Species: Mus musculus (genes given as human orthologs)
Database: Harmonizome dataset MPO Gene-Phenotype Associations
Description: reduced size of the gland in males that secretes part of the seminiferous fluid (Mammalian Phenotype Ontology, MP_0002774)
Link: http://www.informatics.jax.org/searches/Phat.cgi?id=MP:0002774
Set type: phenotype
Association: gene-phenotype associations from phenotyping studies of knockout mice
Measurement: association by various assays depending on phenotype

Genes (19):
STAR, LHCGR, LHB, LHX3, HOXA13, SRD5A2, KISS1R, CDKN1A, EGR1, AR, RLN1, UBE3A, NCOA1, NKX3-1, PLAG1, PRL, PSAP, NOG, GHR
